elevated circulating parathyroid hormone (pth) level
Homo sapiens, Harmonizome dataset HPO Gene-Disease Associations

An abnormal increased concentration of parathyroid hormone. (Human Phenotype Ontology, HP_0003165)

Link: http://compbio.charite.de/hpoweb/showterm?id=HP:0003165
Set type: phenotype
Association: gene-phenotype associations by mapping disease genes to disease phenotypes
Measurement: association by data aggregation

Genes (9):
CASR, CYP27B1, GNAS, GNAS-AS1, PHEX, PRKAR1A, SOST, STX16, VDR
